# MP:0002753 dilated heart left ventricle

Organism: Mus musculus
Source: Enrichr library MGI Mammalian Phenotype 2017
Set type: genes associated with a phenotype

Genes (71):
- Aars2 (alanyl-tRNA synthetase 2, mitochondrial)
- Ace2 (angiotensin converting enzyme 2)
- Adipoq (adiponectin, C1Q and collagen domain containing)
- Agtr2 (angiotensin II receptor, type 2)
- Aifm1 (apoptosis-inducing factor, mitochondrion-associated 1)
- Alpk3 (alpha-kinase 3)
- Atp2a2 (ATPase, Ca++ transporting, cardiac muscle, slow twitch 2)
- Baz1b (bromodomain adjacent to zinc finger domain, 1B)
- Cap2 (cyclase associated actin cytoskeleton regulatory protein 2)
- Cav1 (caveolin 1, caveolae protein)
- Cav3 (caveolin 3)
- Chga (chromogranin A)
- Ckmt2 (creatine kinase, mitochondrial 2)
- Cnpy1 (canopy FGF signaling regulator 1)
- Col1a2 (collagen, type I, alpha 2)
- Crk (Crk proto-oncogene, adaptor protein)
- Csrp3 (cysteine and glycine-rich protein 3)
- Des (desmin)
- Dusp7 (dual specificity phosphatase 7)
- Fgf9 (fibroblast growth factor 9)
- Fkbp1a (FK506 binding protein 1a)
- Gaa (glucosidase, alpha, acid)
- Gab1 (growth factor receptor bound protein 2-associated protein 1)
- Gja1 (gap junction protein, alpha 1)
- Hand2 (heart and neural crest derivatives expressed 2)
- Hbegf (heparin-binding EGF-like growth factor)
- Hey2 (hairy/enhancer-of-split related with YRPW motif 2)
- Hoxa3 (homeobox A3)
- Igf2r (insulin-like growth factor 2 receptor)
- Il6 (interleukin 6)
- Klf15 (Kruppel-like transcription factor 15)
- Lama4 (laminin, alpha 4)
- Ldb3 (LIM domain binding 3)
- Lmna (lamin A)
- Lmod2 (leiomodin 2 (cardiac))
- Mmp2 (matrix metallopeptidase 2)
- Mybpc3 (myosin binding protein C, cardiac)
- Myh11 (myosin, heavy polypeptide 11, smooth muscle)
- Myh6 (myosin, heavy polypeptide 6, cardiac muscle, alpha)
- Myl7 (myosin, light polypeptide 7, regulatory)
- Myoz2 (myozenin 2)
- Ncf1 (neutrophil cytosolic factor 1)
- Nexn (nexilin)
- Ngf (nerve growth factor)
- Nol3 (nucleolar protein 3 (apoptosis repressor with CARD domain))
- Nos3 (nitric oxide synthase 3, endothelial cell)
- Npr1 (natriuretic peptide receptor 1)
- Opa3 (optic atrophy 3)
- Pax3 (paired box 3)
- Pdgfb (platelet derived growth factor subunit B)
- Pdlim3 (PDZ and LIM domain 3)
- Pdlim5 (PDZ and LIM domain 5)
- Plce1 (phospholipase C, epsilon 1)
- Polg (polymerase (DNA directed), gamma)
- Ptpn11 (protein tyrosine phosphatase, non-receptor type 11)
- Rb1cc1 (RB1-inducible coiled-coil 1)
- Rnf144b (ring finger protein 144B)
- Scn5a (sodium channel, voltage-gated, type V, alpha)
- Slc4a1 (solute carrier family 4 (anion exchanger), member 1)
- Slc6a6 (solute carrier family 6 (neurotransmitter transporter, taurine), member 6)
- Slco2a1 (solute carrier organic anion transporter family, member 2a1)
- Sod2 (superoxide dismutase 2, mitochondrial)
- Ssr1 (signal sequence receptor, alpha)
- Tbx20 (T-box 20)
- THUMPD3-AS1
- Timp3 (tissue inhibitor of metalloproteinase 3)
- Ttn (titin)
- Vcan (versican)
- Ywhaq (tyrosine 3-monooxygenase/tryptophan 5-monooxygenase activation protein theta)
- Zdhhc2 (zinc finger, DHHC domain containing 2)
- Zmpste24 (zinc metallopeptidase, STE24)
